Organism: Mus musculus
Source: miEAA, miRWalk GO mature

microRNAs (2):
mmu-miR-665-3p, mmu-miR-30a-5p

microRNA set: GO0008559 xenobiotic transporting atpase activity
